KATNA1 (Homo sapiens): relations recorded in curated interaction databases

KATNA1 interacts with AKR7A2 (IntAct/BioGRID) [PMID 26496610]; APP (BioGRID) [PMID 21244100]; ARHGAP24 (BioGRID) [PMID 36168627]; ARHGAP39 (IntAct/BioGRID) [PMID 26496610]; ARIH1 (IntAct/BioGRID) [PMID 28514442, 33961781]; ASB3 (IntAct/BioGRID) [PMID 28514442]; ASPM (IntAct) [PMID 28436967]; AURKA (IntAct) [PMID 26929214]; CAMSAP2 (BioGRID) [PMID 34079125]; CAMSAP3 (BioGRID) [PMID 29395789]; CAPN1 (IntAct/BioGRID) [PMID 26496610]; CCDC88C (IntAct/BioGRID) [PMID 26496610]; CCT2 (BioGRID) [PMID 33961781]; CCT5 (BioGRID) [PMID 33961781]; CCT7 (IntAct/BioGRID) [PMID 28514442, 33961781]; CD40 (IntAct) [PMID 17353931]; CIAO1 (IntAct) [PMID 17353931]; CLIP2 (IntAct) [PMID 26929214]; CLK1 (BioGRID) [PMID 26167880]; CLU (BioGRID) [PMID 17974975]; CUL3 (BioGRID) [PMID 19261606, 26344197]; DCAF1 (BioGRID) [PMID 19287380]; DDB1 (BioGRID) [PMID 19287380]; DYNC1H1 (BioGRID) [PMID 16203747]; DYRK2 (BioGRID) [PMID 19287380].
KATNA1 interacts with ENOPH1 (IntAct/BioGRID) [PMID 26496610]; GOLT1B (IntAct/BioGRID) [PMID 26496610]; HACE1 (IntAct) [PMID 26929214]; HSP90AA1 (BioGRID) [PMID 23904609]; HSPA1A (BioGRID) [PMID 23904609]; HSPA1B (BioGRID) [PMID 23904609]; HSPA7 (BioGRID) [PMID 23904609]; INPP5K (IntAct/BioGRID) [PMID 28514442, 33961781]; KATNAL1 (IntAct) [PMID 26929214]; KATNAL2 (IntAct) [PMID 26929214]; KATNB1 (IntAct/BioGRID/HPRD) [PMID 9568719, 10751153, 16203747, 22939629, 26496610, 26929214 and 3 more]; KATNBL1 (IntAct/BioGRID) [PMID 26186194, 26496610, 26929214, 28514442, 33961781]; KATNIP (IntAct) [PMID 26714646]; KLHL42 (BioGRID) [PMID 19261606]; LACRT (IntAct/BioGRID) [PMID 28514442, 33961781]; LATS1 (IntAct/BioGRID) [PMID 26496610]; LDLRAD4 (BioGRID) [PMID 33961781]; LIPE (HPRD) [PMID 10445032]; MAPK12 (BioGRID) [PMID 35831314]; MAPT (IntAct/BioGRID) [PMID 26496610, 35063084]; NCKAP5L (IntAct/BioGRID) [PMID 26496610]; NDEL1 (BioGRID) [PMID 16203747]; NEK3 (IntAct/BioGRID) [PMID 32707033]; ODF2 (IntAct/BioGRID) [PMID 26638075]; OGT (BioGRID) [PMID 32994395].
KATNA1 interacts with PAFAH1B1 (BioGRID) [PMID 16203747]; PFDN1 (BioGRID) [PMID 33961781]; PFDN2 (BioGRID) [PMID 33961781]; PFDN4 (IntAct/BioGRID) [PMID 28514442, 33961781]; PNMA2 (BioGRID) [PMID 33961781]; PRKN (BioGRID) [PMID 35256949]; PSMD9 (BioGRID) [PMID 35271311]; RPUSD2 (BioGRID) [PMID 35831314]; RTEL1 (IntAct/BioGRID) [PMID 26496610]; SEC16A (IntAct) [PMID 26929214]; SH3KBP1 (BioGRID) [PMID 19531213]; SLC30A7 (IntAct/BioGRID) [PMID 26496610]; SNX27 (BioGRID) [PMID 34315543]; SOAT1 (IntAct/BioGRID) [PMID 26496610]; SORBS3 (IntAct/BioGRID) [PMID 26496610]; SPTBN1 (IntAct/BioGRID) [PMID 26496610]; SRPRA (IntAct/BioGRID) [PMID 26496610]; SRPRB (IntAct/BioGRID) [PMID 26496610]; SRSF2 (IntAct/BioGRID) [PMID 26496610]; SRSF3 (IntAct/BioGRID) [PMID 26496610]; SSX2IP (IntAct/BioGRID) [PMID 26638075]; STUB1 (BioGRID) [PMID 23904609]; TUBA1A (IntAct) [PMID 26929214]; TUBA1B (IntAct) [PMID 26929214]; TUBA1C (IntAct) [PMID 26929214].
KATNA1 interacts with TUBA3C (IntAct) [PMID 26929214]; TUBA3D (IntAct) [PMID 26929214]; TUBA3E (IntAct) [PMID 26929214]; TUBA4A (IntAct) [PMID 26929214]; TUBB (IntAct) [PMID 26929214]; TUBB1 (IntAct) [PMID 26929214]; TUBB2A (IntAct) [PMID 26929214]; TUBB3 (IntAct) [PMID 26929214]; TUBB4A (IntAct) [PMID 26929214]; TUBB4B (IntAct) [PMID 26929214]; TUBB6 (IntAct) [PMID 26929214]; TUBB8 (IntAct) [PMID 26929214]; UBR5 (BioGRID) [PMID 19287380]; USP1 (IntAct/BioGRID) [PMID 26496610]; USP47 (BioGRID) [PMID 23904609]; ZRANB1 (BioGRID) [PMID 35944360].
KATNA1 is in a complex with KATNAL1 (CORUM) [PMID 26714646]; KATNB1 (IntAct/CORUM) [PMID 14681455, 26714646, 28436967, 28783150, 29752405]; KATNBL1 (IntAct/CORUM) [PMID 14681455, 26714646, 28436967, 28783150, 29752405].